Gene list: TE5
Species: Homo sapiens
Database: Harmonizome dataset CCLE Cell Line Gene Mutation Profiles
Description: A immortal human esophagus-derived cell line cell that has the characteristics: Human cell line derived from poorly differntiated esophageal squamous cell carcinoma. Not transplantable to nude mouse. TKG0256 (Deposited from Tohoku Univ.). (Cell Line Ontology, CLO_0051375)
Set type: cell line
Association: gene-cell line associations by mutation of gene in cell line
Measurement: gene mutation by hybrid capture sequencing

Genes (109):
ADAM28 ADCK1 ADGRG4 AKAP12 ALK ALPK1 APC ATP11A CATSPERB CCDC50 CDK11B CDK14 CDK2 CDX2 CEP43 CHD1 CIC CLTCL1 CYB5R4 DACH1 DDR2 EDN1 EGFR EP300 EPHA6
ERCC3 ETV1 FGFR2 FLI1 FLNB FMN2 FN1 FOXP1 GPC3 GRIA3 GUCY2C HDAC6 HDLBP HIF1A HNF1A ILK INHBA INSR ISG15 ITGB1 ITPR2 KALRN KAT6B KLK7 KMT2C
KNL1 KSR2 MAF MAML2 MAML3 MAP2K1 MAP2K6 MAP3K1 MAP3K14 MAP3K4 MAPK4 MET MLLT3 MYLK NCAM1 NEK3 NFIA NIM1K NPM1 NPR1 NR1H2 NTRK3 NUDT11 NUP153 NYNRIN
PATZ1 PAX3 PDE4DIP PDGFRA PGR PHIP PIK3C2A PIK3CA PRKCA PRKCZ PRKDC PRP4K RAD51 RANBP17 RBPJ RECQL4 RPS6KA5 RPS6KB1 RPS6KL1 SACS STK31 TAOK3 TEC TGFB2 TIAM1
TMEM123 TP53 TP63 TPM3 TRIP11 TTN UBR5 VEGFC ZNF331
